RIGL(WBbt:0003932)
Caenorhabditis elegans, WormEnrichr library Anatomic Associations WormBase 2018

Set type: genes associated with an anatomical structure

Genes (21):
top-1, eat-4, glr-2, acc-2, tba-9, glr-1, che-7, pag-3, lin-12, efn-2, twk-3, flp-1, rab-6.1, egl-43, nhr-83, syg-1, wrk-1, sra-11, flp-18, npr-1, lim-6
